Organism: Homo sapiens
Source: Enrichr library lncHUB lncRNA Co-Expression
Set type: genes whose expression correlates most with the named gene across public RNA-seq samples
Resource: https://amp.pharm.mssm.edu/lnchub/

Genes (100):
CASZ1, RNF223, GLTP, PRRG4, KRT13, FAT2, KDF1, PGLYRP3, ZC3H12A, GBP6, RARG, GPR157, UBN1, CDC42BPG, SULT2B1, EPHX3, RHBDL2, ZDHHC13, ADGRF4, CSTA, DENND2C, TMPRSS11F, BUB1B-PAK6, CCDC120, A2ML1,
NHSL3, MICALL1, ESRP2, ESRP1, LYPD3, S100A8, PAK6, GJB5, MAP3K9, SPRR3, TMPRSS11E, CERS3, PPL, DSG3, TMOD3, PPP1R13L, TACSTD2, CAPN1, MARK2, PITX1, KRT24, IQANK1, TMPRSS11A, REEP4, GJB3,
LAD1, PERP, DSP, FHIP1A, CRYBG2, C6orf132, PKP3, DAPP1, RNF39, EVPL, GRHL3, TRIM29, DSC3, SPINK5, ARF6, STYK1, CTNND1, TMPRSS11D, DTX2, IL1RN, NIBAN2, RAB25, RAET1L, NAA50, EHF,
PRSS22, EPHA2, BICDL2, PROM2, AMMECR1, TTC22, RIPK4, TMEM154, DSC2, ZDHHC5, SH3RF2, SACK1C, SPINT1, ZNF185, SACK1B, TMEM40, EPN3, TTLL12, METAP1, ZNF750, TTC9, CSTB, GRHL1, GRHL2, RAPGEFL1

Gene set: LINC00111
